# EPS15-AS1

Organism: Homo sapiens
Source: Enrichr library lncHUB lncRNA Co-Expression
Set type: genes whose expression correlates most with the named gene across public RNA-seq samples
Resource: https://amp.pharm.mssm.edu/lnchub/

Genes (100):
- ABCC4 (ATP binding cassette subfamily C member 4 (PEL blood group))
- ACAD8 (acyl-CoA dehydrogenase family member 8)
- ADPRM (ADP-ribose/CDP-alcohol diphosphatase, manganese dependent)
- ADRB1 (adrenoceptor beta 1)
- ANO7 (anoctamin 7)
- BIK (BCL2 interacting killer)
- C19orf48P (chromosome 19 open reading frame 48, pseudogene)
- C1QTNF9B (C1q and TNF related 9B)
- C9orf152 (chromosome 9 open reading frame 152)
- CAMKK2 (calcium/calmodulin dependent protein kinase kinase 2)
- CANT1 (calcium activated nucleotidase 1)
- CCDC125 (coiled-coil domain containing 125)
- CHRNA2 (cholinergic receptor nicotinic alpha 2 subunit)
- COG3 (component of oligomeric golgi complex 3)
- COQ6 (coenzyme Q6, monooxygenase)
- CORO1B (coronin 1B)
- CPNE4 (copine 4)
- CREB3L4 (cAMP responsive element binding protein 3 like 4)
- CUX2 (cut like homeobox 2)
- CYP39A1 (cytochrome P450 family 39 subfamily A member 1)
- DCXR (dicarbonyl and L-xylulose reductase)
- DHRS7 (dehydrogenase/reductase 7)
- DUS1L (dihydrouridine synthase 1 like)
- ELL3 (elongation factor for RNA polymerase II 3)
- ENTPD5 (ectonucleoside triphosphate diphosphohydrolase 5)
- ERGIC1 (endoplasmic reticulum-golgi intermediate compartment 1)
- FAAH (fatty acid amide hydrolase)
- FAM3B (FAM3 metabolism regulating signaling molecule B)
- FBXL8 (F-box and leucine rich repeat protein 8)
- FBXO25 (F-box protein 25)
- GLB1L2 (galactosidase beta 1 like 2)
- GLRX2 (glutaredoxin 2)
- GOLM1 (golgi membrane protein 1)
- GSTZ1 (glutathione S-transferase zeta 1)
- H2AJ (H2A.J histone)
- HOXA13 (homeobox A13)
- HOXB13 (homeobox B13)
- KLK3 (kallikrein related peptidase 3)
- KLK4 (kallikrein related peptidase 4)
- LENG9 (leukocyte receptor cluster member 9)
- LRRC26 (leucine rich repeat containing 26)
- MESP1 (mesoderm posterior bHLH transcription factor 1)
- MIPEP (mitochondrial intermediate peptidase)
- MPC2 (mitochondrial pyruvate carrier 2)
- MTARC1 (mitochondrial amidoxime reducing component 1)
- NAAA (N-acylethanolamine acid amidase)
- NANS (N-acetylneuraminate synthase)
- NCAPD3 (non-SMC condensin II complex subunit D3)
- NKX3-1 (NK3 homeobox 1)
- NUDT8 (nudix hydrolase 8)
- OR51E2 (olfactory receptor family 51 subfamily E member 2)
- PABPC1L2A (poly(A) binding protein cytoplasmic 1 like 2A)
- PABPC1L2B (poly(A) binding protein cytoplasmic 1 like 2B)
- PAOX (polyamine oxidase)
- PDE9A (phosphodiesterase 9A)
- PDLIM5 (PDZ and LIM domain 5)
- PLPP6 (phospholipid phosphatase 6)
- PNPLA7 (patatin like domain 7, lysophospholipase)
- POLD4 (DNA polymerase delta 4, accessory subunit)
- PPP3CA (protein phosphatase 3 catalytic subunit alpha)
- PRAC1 (PRAC1 small nuclear protein)
- PRAC2 (PRAC2 small nuclear protein)
- RAB3B (RAB3B, member RAS oncogene family)
- RABEP2 (rabaptin, RAB GTPase binding effector protein 2)
- RDH11 (retinol dehydrogenase 11)
- RWDD2A (RWD domain containing 2A)
- SERPINB6 (serpin family B member 6)
- SGSM3 (small G protein signaling modulator 3)
- SIM2 (SIM bHLH transcription factor 2)
- SLC30A4 (solute carrier family 30 member 4)
- SLC37A1 (solute carrier family 37 member 1)
- SLC43A1 (solute carrier family 43 member 1)
- SLC44A4 (solute carrier family 44 member 4)
- SLC45A3 (solute carrier family 45 member 3)
- SMCO4 (single-pass membrane protein with coiled-coil domains 4)
- SMIM31 (small integral membrane protein 31)
- SORD (sorbitol dehydrogenase)
- SPDEF (SAM pointed domain containing ETS transcription factor)
- SS18L2 (SS18 like 2)
- STEAP1 (STEAP family member 1)
- STEAP2 (STEAP2 metalloreductase)
- STX19 (syntaxin 19)
- STYK1 (STY kinase 1)
- TBPL1 (TATA-box binding protein like 1)
- TMEM141 (transmembrane protein 141)
- TMPRSS2 (transmembrane serine protease 2)
- TRIM36 (tripartite motif containing 36)
- TRIM68 (tripartite motif containing 68)
- TRPM4 (transient receptor potential cation channel subfamily M member 4)
- TRPM8 (transient receptor potential cation channel subfamily M member 8)
- TRPV6 (transient receptor potential cation channel subfamily V member 6)
- TSPAN1 (tetraspanin 1)
- TUT7 (terminal uridylyl transferase 7)
- TXNRD2 (thioredoxin reductase 2)
- VIPR1 (vasoactive intestinal peptide receptor 1)
- YIPF1 (Yip1 domain family member 1)
- ZNF350 (zinc finger protein 350)
- ZNF511 (zinc finger protein 511)
- ZNF613 (zinc finger protein 613)
- ZNF761 (zinc finger protein 761)
